Organism: Homo sapiens
Source: MSigDB 2026.2.Hs, GO biological process

Members (5):
CD177 ITGAM ITGB2 SPI1 SYK

Gene set: GOBP_REGULATION_OF_NEUTROPHIL_DEGRANULATION
regulation of neutrophil degranulation
Exact source: GO:0043313
